Relations of Saccharomyces cerevisiae RAD52 in curated interaction databases, through Pathway Commons

RAD52 interacts with CCR4 (BioGRID) [PMID 29158339]; DNA2 (IntAct) [PMID 16429126]; DSN1 (BioGRID) [PMID 21107429]; LCD1 (IntAct) [PMID 16429126]; LSM12 (IntAct/BioGRID) [PMID 16554755]; MSH2 (IntAct) [PMID 16429126]; MSH3 (IntAct) [PMID 16429126]; MSH6 (IntAct/BioGRID) [PMID 11805826, 16429126]; NAB2 (BioGRID) [PMID 19840948]; PGK1 (IntAct) [PMID 16429126]; RAD51 (IntAct/BioGRID) [PMID 7624345, 7958917, 8969173, 9335591, 9353267, 9632824 and 21 more]; RAD53 (IntAct) [PMID 20489023]; RAD9 (BioGRID) [PMID 15369670]; UFD1 (IntAct/BioGRID) [PMID 23624404].